chorio-allantoic fusion (GO:0060710)
Homo sapiens, miEAA, GO Annotations indirect mature

microRNAs (106):
hsa-let-7b-5p hsa-miR-1-3p hsa-miR-1207-5p hsa-miR-1228-3p hsa-miR-125a-3p hsa-miR-1266-3p hsa-miR-1273h-5p hsa-miR-1304-3p hsa-miR-137-3p hsa-miR-1468-3p hsa-miR-149-3p hsa-miR-150-5p hsa-miR-193b-5p hsa-miR-19a-3p hsa-miR-19b-3p hsa-miR-2116-3p hsa-miR-22-3p hsa-miR-23a-5p hsa-miR-23b-5p hsa-miR-24-3p hsa-miR-30b-3p hsa-miR-3150b-3p hsa-miR-3170 hsa-miR-326 hsa-miR-330-5p
hsa-miR-335-5p hsa-miR-342-3p hsa-miR-34a-5p hsa-miR-3667-3p hsa-miR-3681-5p hsa-miR-3689a-3p hsa-miR-3689b-3p hsa-miR-3689c hsa-miR-3689d hsa-miR-3691-5p hsa-miR-3714 hsa-miR-378a-5p hsa-miR-3934-5p hsa-miR-4284 hsa-miR-4433b-3p hsa-miR-4632-3p hsa-miR-4667-5p hsa-miR-4685-5p hsa-miR-4689 hsa-miR-4698 hsa-miR-4700-5p hsa-miR-4710 hsa-miR-4713-5p hsa-miR-4722-5p hsa-miR-4728-5p
hsa-miR-4736 hsa-miR-4747-5p hsa-miR-4763-3p hsa-miR-4764-5p hsa-miR-4772-3p hsa-miR-4784 hsa-miR-5003-5p hsa-miR-5196-5p hsa-miR-532-3p hsa-miR-542-3p hsa-miR-548aj-5p hsa-miR-548aw hsa-miR-548f-5p hsa-miR-548g-5p hsa-miR-548x-5p hsa-miR-6134 hsa-miR-637 hsa-miR-640 hsa-miR-6505-5p hsa-miR-6740-5p hsa-miR-6747-3p hsa-miR-6779-5p hsa-miR-6780a-5p hsa-miR-6785-5p hsa-miR-6790-3p
hsa-miR-6799-5p hsa-miR-6808-5p hsa-miR-6815-5p hsa-miR-6821-3p hsa-miR-6837-5p hsa-miR-6843-3p hsa-miR-6848-3p hsa-miR-6849-5p hsa-miR-6851-5p hsa-miR-6855-5p hsa-miR-6858-5p hsa-miR-6865-5p hsa-miR-6871-5p hsa-miR-6879-5p hsa-miR-6883-5p hsa-miR-6886-5p hsa-miR-6890-3p hsa-miR-6893-5p hsa-miR-7106-5p hsa-miR-7113-5p hsa-miR-7150 hsa-miR-7152-5p hsa-miR-7155-5p hsa-miR-764 hsa-miR-765
hsa-miR-7854-3p hsa-miR-8089 hsa-miR-8485 hsa-miR-873-5p hsa-miR-940 hsa-miR-9500
